# Increased hepatocellular carcinoma risk

Organism: Homo sapiens
Source: Enrichr library DisGeNET
Set type: genes associated with a disease
Resource: https://www.disgenet.org

Genes (31):
- ABCB11 (ATP binding cassette subfamily B member 11)
- APC (APC regulator of Wnt signaling pathway)
- AXIN1 (axin 1)
- CASP8 (caspase 8)
- CTNNB1 (catenin beta 1)
- FAH (fumarylacetoacetate hydrolase)
- G6PC1 (glucose-6-phosphatase catalytic subunit 1)
- H19 (H19 imprinted maternally expressed transcript)
- HFE (homeostatic iron regulator)
- HMBS (hydroxymethylbilane synthase)
- IGF2 (insulin like growth factor 2)
- IGF2R (insulin like growth factor 2 receptor)
- IL12A (interleukin 12A)
- IL12RB1 (interleukin 12 receptor subunit beta 1)
- IRF5 (interferon regulatory factor 5)
- JAG1 (jagged canonical Notch ligand 1)
- MET (MET proto-oncogene, receptor tyrosine kinase)
- MMEL1 (membrane metalloendopeptidase like 1)
- PDGFRL (platelet derived growth factor receptor like)
- PIK3CA (phosphatidylinositol-4,5-bisphosphate 3-kinase catalytic subunit alpha)
- POU2AF1 (POU class 2 homeobox associating factor 1)
- SERPINA1 (serpin family A member 1)
- SLC25A13 (solute carrier family 25 member 13)
- SLC37A4 (solute carrier family 37 member 4)
- SPIB (Spi-B transcription factor)
- SPRTN (SprT-like N-terminal domain)
- TJP2 (tight junction protein 2)
- TNFSF15 (TNF superfamily member 15)
- TNPO3 (transportin 3)
- TP53 (tumor protein p53)
- UROD (uroporphyrinogen decarboxylase)
